Relations of Homo sapiens AARSD1 in curated interaction databases, through Pathway Commons

AARSD1 interacts with ALKBH2 (IntAct/BioGRID) [PMID 28514442, 33961781]; ALMS1 (IntAct/BioGRID) [PMID 28514442, 33961781]; APAF1 (IntAct/BioGRID) [PMID 28514442]; ARAF (IntAct) [PMID 25036637]; ARID4B (IntAct/BioGRID) [PMID 32296183]; ARPC1A (BioGRID) [PMID 22863883]; ARPC2 (BioGRID) [PMID 22863883]; ARPC5 (BioGRID) [PMID 22863883]; ARRB2 (IntAct/BioGRID) [PMID 28514442, 33961781]; BAG2 (IntAct) [PMID 25036637]; BORA (IntAct/BioGRID) [PMID 28514442, 33961781]; BRCA2 (IntAct/BioGRID) [PMID 28514442, 33961781]; CALR (BioGRID) [PMID 22863883]; CALU (BioGRID) [PMID 22863883]; CCNF (BioGRID) [PMID 36114006]; CDK10 (IntAct) [PMID 25036637]; CFLAR (IntAct) [PMID 25036637]; CFTR (IntAct) [PMID 35156780]; CLCN2 (IntAct) [PMID 25036637]; COPG1 (IntAct) [PMID 25036637]; CRAT (IntAct) [PMID 25036637]; CREB3 (BioGRID) [PMID 33961781]; CSNK1E (IntAct) [PMID 25036637]; CTCFL (IntAct) [PMID 25036637]; DDHD2 (IntAct/BioGRID) [PMID 28514442, 33961781].
AARSD1 interacts with DERL2 (BioGRID) [PMID 33961781]; DET1 (IntAct) [PMID 25036637]; DNAJA4 (IntAct) [PMID 25036637]; DNAJB6 (IntAct/BioGRID) [PMID 25036637, 33961781]; DNM3 (IntAct) [PMID 25036637]; DPPA3 (BioGRID) [PMID 33961781]; DYNLT1 (IntAct/BioGRID) [PMID 25036637, 32296183]; DYRK1A (BioGRID) [PMID 31024071]; EFTUD2 (BioGRID) [PMID 22863883]; EGLN3 (BioGRID) [PMID 26972000]; EIF2AK4 (IntAct) [PMID 25036637]; EIF4A3 (BioGRID) [PMID 33961781]; EIPR1 (IntAct) [PMID 25036637]; ELP4 (BioGRID) [PMID 33961781]; ERBB2 (IntAct/BioGRID) [PMID 25036637, 31980649]; ERCC2 (IntAct) [PMID 25036637]; ERCC6L (IntAct/BioGRID) [PMID 28514442, 33961781]; FAAP100 (IntAct/BioGRID) [PMID 32296183]; FAM83H (IntAct/BioGRID) [PMID 28514442, 33961781]; FAS (BioGRID) [PMID 34917906]; FBH1 (IntAct) [PMID 25036637]; FBXL14 (IntAct) [PMID 25036637]; FBXO24 (IntAct) [PMID 25036637]; FBXO7 (IntAct/BioGRID) [PMID 28514442, 33961781]; FIGNL1 (IntAct/BioGRID) [PMID 28514442].
AARSD1 interacts with FOXD4L6 (IntAct) [PMID 25036637]; FUBP1 (BioGRID) [PMID 22863883]; GDPD5 (BioGRID) [PMID 33961781]; GNA13 (IntAct/BioGRID) [PMID 25036637, 33961781]; GNA15 (IntAct) [PMID 25036637]; GNAL (IntAct) [PMID 25036637]; GNAZ (IntAct) [PMID 25036637]; GNB1 (IntAct) [PMID 25036637]; GNB2 (IntAct) [PMID 25036637]; GNB5 (IntAct) [PMID 25036637]; GTF2E1 (BioGRID) [PMID 22863883]; GTF2IRD2 (IntAct) [PMID 25036637]; GTF3C5 (IntAct) [PMID 25036637]; HARS1 (BioGRID) [PMID 22863883]; HAUS6 (BioGRID) [PMID 33961781]; HECTD1 (IntAct/BioGRID) [PMID 25036637, 28514442, 33961781]; HNRNPH1 (BioGRID) [PMID 26760575]; HOOK1 (IntAct/BioGRID) [PMID 28514442, 33961781]; HPS5 (IntAct/BioGRID) [PMID 28514442, 33961781]; HSPA1A (BioGRID) [PMID 32687490]; HSPA1B (BioGRID) [PMID 32687490]; HSPA2 (IntAct) [PMID 25036637]; HSPA7 (BioGRID) [PMID 32687490]; HSPB1 (IntAct/BioGRID) [PMID 25036637]; HUS1B (IntAct) [PMID 25036637].
AARSD1 interacts with IFRD2 (IntAct) [PMID 25036637]; IRF3 (IntAct) [PMID 25036637]; IRS4 (IntAct/BioGRID) [PMID 25036637]; ITPRID2 (IntAct/BioGRID) [PMID 28514442, 33961781]; JADE2 (IntAct/BioGRID) [PMID 26186194, 28514442, 33961781]; KAT5 (IntAct) [PMID 25036637]; KEAP1 (IntAct) [PMID 25036637]; KIF1A (IntAct/BioGRID) [PMID 28514442]; KLHL38 (IntAct) [PMID 25036637]; LAP3 (BioGRID) [PMID 22863883]; LRRK2 (IntAct) [PMID 31046837]; LUZP1 (IntAct/BioGRID) [PMID 28514442, 33961781]; MAP3K7 (IntAct/BioGRID) [PMID 28514442, 33961781]; MARCHF7 (BioGRID) [PMID 33961781]; MCM5 (IntAct) [PMID 25036637]; MCM7 (IntAct) [PMID 25036637]; MED22 (BioGRID) [PMID 33961781]; MLF1 (IntAct/BioGRID) [PMID 25036637, 28514442, 33961781]; MLF2 (IntAct) [PMID 25036637]; MOS (IntAct) [PMID 25036637]; MYC (BioGRID) [PMID 29467282]; NBR1 (BioGRID) [PMID 33545068]; NCAPG (IntAct/BioGRID) [PMID 28514442]; NIF3L1 (BioGRID) [PMID 22863883]; NLRP12 (IntAct) [PMID 25036637].
AARSD1 interacts with NPHP3 (IntAct/BioGRID) [PMID 28514442, 33961781]; NR1H3 (IntAct) [PMID 25036637]; OGT (BioGRID) [PMID 32994395]; PARVG (IntAct/BioGRID) [PMID 26186194, 28514442, 33961781]; PEAK1 (IntAct/BioGRID) [PMID 28514442, 33961781]; PFDN1 (BioGRID) [PMID 22863883]; PFDN5 (BioGRID) [PMID 22863883]; PIWIL2 (IntAct) [PMID 25036637]; PIWIL4 (IntAct) [PMID 25036637]; PLEKHA4 (BioGRID) [PMID 31091453]; PLEKHG7 (IntAct/BioGRID) [PMID 28514442, 33961781]; POC5 (IntAct/BioGRID) [PMID 28514442, 33961781]; PPP1R12A (BioGRID) [PMID 22863883]; PPP1R14B (BioGRID) [PMID 26344197]; PPP2CB (BioGRID) [PMID 22863883]; PRAME (IntAct) [PMID 25036637]; PRKACA (BioGRID) [PMID 22863883]; PRKAR1B (BioGRID) [PMID 33961781]; PRKN (BioGRID) [PMID 35256949]; PRPF6 (IntAct) [PMID 25036637]; PSMC2 (IntAct) [PMID 25036637]; PSMC4 (IntAct) [PMID 25036637]; PSMD2 (IntAct) [PMID 25036637]; PSMD3 (IntAct) [PMID 25036637]; PYCR3 (BioGRID) [PMID 33961781].
AARSD1 interacts with QPRT (BioGRID) [PMID 33961781]; RAD21 (IntAct/BioGRID) [PMID 28514442, 33961781]; RAD54L2 (IntAct) [PMID 25036637]; RAF1 (IntAct) [PMID 25036637]; RBM14 (IntAct/BioGRID) [PMID 28514442, 33961781]; REC8 (IntAct) [PMID 25036637]; RGS11 (IntAct) [PMID 25036637]; RGS20 (IntAct/BioGRID) [PMID 28514442, 33961781]; RGS6 (IntAct) [PMID 25036637]; RHOJ (IntAct/BioGRID) [PMID 26186194, 28514442, 33961781]; RIC8B (IntAct/BioGRID) [PMID 28514442, 33961781]; RICTOR (IntAct/BioGRID) [PMID 28514442, 33961781]; RPA1 (BioGRID) [PMID 22863883]; RPA3 (BioGRID) [PMID 22863883]; RPL23 (IntAct/BioGRID) [PMID 28514442, 33961781]; RPRD1B (BioGRID) [PMID 22863883]; RPS14P3 (BioGRID) [PMID 33961781]; RPUSD2 (BioGRID) [PMID 22863883]; S100P (BioGRID) [PMID 33961781]; SASS6 (IntAct/BioGRID) [PMID 28514442, 33961781]; SBDS (BioGRID) [PMID 26344197]; SEPTIN2 (BioGRID) [PMID 26344197]; SEPTIN8 (BioGRID) [PMID 26344197]; SERPINH1 (IntAct/BioGRID) [PMID 25036637]; SETDB1 (IntAct) [PMID 25036637].
AARSD1 interacts with SH3GL1 (BioGRID) [PMID 22863883]; SH3GLB1 (BioGRID) [PMID 22863883]; SH3GLB2 (BioGRID) [PMID 22863883]; SIM2 (IntAct) [PMID 25036637]; SIRT6 (IntAct) [PMID 25036637]; SKP2 (IntAct) [PMID 25036637]; SMAD4 (BioGRID) [PMID 31932471]; SMARCD2 (IntAct) [PMID 25036637]; SNCA (BioGRID) [PMID 36634849]; SPANXN3 (IntAct/BioGRID) [PMID 32296183]; SRM (BioGRID) [PMID 26344197]; STIL (IntAct/BioGRID) [PMID 28514442, 33961781]; TAB1 (IntAct/BioGRID) [PMID 28514442, 33961781]; TARS1 (BioGRID) [PMID 26344197]; TAT (IntAct/BioGRID) [PMID 26186194, 28514442, 33961781]; TBCB (BioGRID) [PMID 26344197]; TDRD9 (IntAct) [PMID 25036637]; TET3 (IntAct) [PMID 25036637]; TFDP3 (IntAct) [PMID 25036637]; THG1L (BioGRID) [PMID 22863883]; TLR7 (IntAct) [PMID 25036637]; TOP3B (IntAct) [PMID 25036637]; TP53RK (BioGRID) [PMID 22863883]; TPD52L2 (BioGRID) [PMID 22863883]; TRAPPC4 (IntAct/BioGRID) [PMID 28514442].
AARSD1 interacts with TRIM17 (IntAct) [PMID 25036637]; TRIM45 (IntAct/BioGRID) [PMID 28514442, 32296183, 33961781]; TRIM67 (BioGRID) [PMID 36215168]; TRIM7 (IntAct) [PMID 25036637]; TRIP13 (IntAct/BioGRID) [PMID 28514442]; TRMT10A (BioGRID) [PMID 22863883]; TSSK6 (IntAct) [PMID 25036637]; TTC1 (BioGRID) [PMID 22863883]; TUBA1A (IntAct/BioGRID) [PMID 25036637]; TUBB1 (IntAct) [PMID 25036637]; TUBB2A (IntAct) [PMID 25036637]; TUBB4A (IntAct) [PMID 25036637]; TXK (BioGRID) [PMID 33961781]; UBL4B (BioGRID) [PMID 33961781]; UBQLN2 (BioGRID) [PMID 22863883]; UBXN1 (IntAct/BioGRID) [PMID 28514442, 33961781]; USP10 (IntAct/BioGRID) [PMID 28514442, 33961781]; USP18 (IntAct) [PMID 25036637]; USP19 (IntAct) [PMID 25036637]; USP49 (IntAct) [PMID 25036637]; VHL (IntAct) [PMID 25036637]; WNK1 (IntAct/BioGRID) [PMID 28514442, 33961781]; WSB2 (IntAct) [PMID 25036637]; XPO5 (BioGRID) [PMID 22863883]; YKT6 (IntAct/BioGRID) [PMID 28514442, 33961781].
AARSD1 interacts with ZBED4 (IntAct) [PMID 25036637]; ZC3H7B (IntAct) [PMID 25036637]; ZMYND19 (IntAct/BioGRID) [PMID 32296183]; ZNF185 (IntAct/BioGRID) [PMID 32296183].